Cepphus grylle: curated Gene Ontology annotations
Source: UniProt-GOA
Evidence codes: ISS sequence or structural similarity

mitochondrial inner membrane (cellular component, GO:0005743)
- MT-CYB (Cytochrome b): located in, ISS
